Organism: Danio rerio
Source: FishEnrichr library Anatomy GeneRIF Predicted zscore
Set type: genes predicted for the term from their co-expression with genes already linked to it

Genes (42):
epha4a gpc4 wnt5b fbn3 hoxd4a sparc lamb1a frem1b frem3 mdka ptch2 cav1 wls lama5 crabp2a meis1b col12a1a fzd2 boc cdh2 dusp6 dld col4a5 fgfr2 fras1
col4a6 znf503 amotl2a notch3 net1 sulf1 gli2a sec31a myh10 cemip2 tfap2a fgfr1a erbb2 cdon yap1 gli2b smo

Gene list: acellular anatomical structure
